microRNA set: AGUGCAA
Species: Sus scrofa
Database: miEAA, miRBase Seed family mature

microRNAs (3):
ssc-miR-130a, ssc-miR-130b-3p, ssc-miR-454
